# L-ornithine transmembrane transporter activity

Organism: Rattus norvegicus
Source: Gene Ontology annotations
Aspect: molecular function
Evidence codes: IBA biological aspect of ancestor; IDA direct assay; IEA electronic annotation; ISO sequence orthology; ISS sequence or structural similarity

Enables the transfer of L-ornithine from one side of a membrane to the other. L-ornithine is 2,5-diaminopentanoic acid.

Genes annotated directly (6):
- Slc25a15 (solute carrier family 25 member 15): enables, IDA PMID:9359400; IBA; IEA; ISO
- Slc25a2 (solute carrier family 25 member 2): enables, IEA; ISO
- Slc7a1 (solute carrier family 7 member 1): enables, ISS; IBA; ISO
- Slc7a2 (solute carrier family 7 member 2): enables, IBA; ISO
- Slc7a3 (solute carrier family 7 member 3): enables, IDA PMID:9079705; ISO
- Taf7 (TATA-box binding protein associated factor 7): enables, IBA

Identifier: GO:0000064
Parent terms: is a L-amino acid transmembrane transporter activity
Child terms with annotated genes: high-affinity L-ornithine transmembrane transporter activity (1)
